Organism: Mus musculus
Source: Alliance of Genome Resources disease annotations
Evidence codes: IEA electronic annotation; TAS traceable author statement

Associated genes (3):
- Trim32 (tripartite motif-containing 32): implicated, TAS (Trim32<tm1Spc>) PMID:21775502; TAS (Trim32<Gt(BGA355)Byg>) PMID:19155210 | implicated via orthology, IEA based on TRIM32 (Hsa)
- Trim2 (tripartite motif-containing 2): implicated via orthology, IEA based on tn (Dme)
- Trim3 (tripartite motif-containing 3): implicated via orthology, IEA based on tn (Dme)

Disease: autosomal recessive limb-girdle muscular dystrophy type 2H
An autosomal recessive limb-girdle muscular dystrophy that has material basis in mutation in the gene encoding tripartite motif-containing protein-32 (TRIM32) on chromosome 9q.
Identifier: DOID:0110282
Synonyms: LGMD2H; LGMDR8; limb-girdle muscular dystrophy due to TRIM32 deficiency; limb-girdle muscular dystrophy type 2H; muscular dystrophy Hutterite type; sarcotubular myopathy
Parent terms: is a autosomal recessive limb-girdle muscular dystrophy
